Gene list: kidney (part 2 of 2)
Species: Homo sapiens
Database: Harmonizome dataset GTEx Tissue Gene Expression Profiles
Description: 1: One of a pair of vertebrate organs situated in the body cavity near the spinal column that excrete waste products of metabolism, in humans are bean-shaped organs about 4 1/2 inches (11 1/2 centimeters) long lying behind the peritoneum in a mass of fatty tissue, and consist chiefly of nephrons by which urine is secreted, collected, and discharged into a main cavity whence it is conveyed by the ureter to the bladder. 2: Any of various excretory organs of invertebrate animals. (BRENDA Tissue and Enzyme Source Ontology, BTO_0000671)
Set type: tissue
Association: gene-tissue associations by differential expression of gene across tissues
Measurement: gene expression by RNA-seq

Low expression, continued:
TAF5, SNORA80E, SLC7A11-AS1, FNTAP1, IDI2, MCCD1P2, SHOX2, ST13P11, TREML4, HMGN1P36, FOXO1B, PRRT4, RPL7P57, VN1R42P, IFNW1, TRAV13-1, WDR3, SPINK8, RPL26P35, ITPKB-IT1, ANAPC1P1, IGHV1-45, CEP57L1P1, CCR3, RPS27P29,
SLC35E1, RPS3P7, SF3A3P1, TAS2R46, EGFLAM-AS1, H2AB2, FBXW7, ACTL6B, RGPD6, FNIP1, IRS2, UBE4A, ADCYAP1R1, TRAV12-2, URB2, RNASE10, UBE2CP1, ARID3C, TGM6, PTP4A2P1, SNORA25, LINC00968, SETSIP, RPL15P18, TMEM14EP,
IL22RA2, FOSB, DNAJA1P3, SNX25P1, NOMO2, HNRNPKP5, RTN3P1, CHAT, RPSAP4, RIOK2, P2RY1, FLG2, LINC01549, FARSB, NR4A2, KRT76, SCARNA11, VEZF1P1, URB1, PREP, GPR142, CPSF2, RHOQP1, LMBRD2, WDR43,
SCARNA21, HAS1, RPE65, IFNG, RPL21P119, HNRNPA3P7, GLRA3, YARS1, NPM1P5, MRAP, OR52N1, HSFX2, OR6V1, RNU2-6P, SNORD91B, RPL13AP3, RPS6KA2-AS1, YWHAQP7, SPATA31B1P, RPEP3, KRTAP10-6, CYCSP32, RNA5SP21, DEFA5, SPTLC1P4,
SEPTIN14P23, H3P38, SPATA31D5P, LSM3P5, RNA5SP483, RPS19P1, IGHV1OR15-6, BRD7P5, LCN9, OR9A4, RETNLB, ANKRD20A18P, EFCAB9, GSTM3P1, SETP10, FEZF2, EI24P2, CAP1P2, UBE3AP2, TCF7L1-IT1, RPL9P3, TFAMP1, RPL9P30, RPL4P2, RNA5SP197,
RNA5SP195, HNRNPA1P66, EEF1A1P17, KRTAP10-8, NPM1P50, SNORD45C, OR51Q1, CDC27P1, PADI6, TAS2R41, RPL19P14, ZBTB8OSP2, COX7BP2, MICF, TPRX1, AKR1B1P1, RPS27AP1, DDX53, MTND1P9, RPL21P2, RPL21P1, CHRNB3, C8orf44-SGK3, RNA5SP493, CRX,
MICOS10P2, LINC00678, LINC00977, OR10A4, TRBV5-5, KRT28, ASS1P5, TAF9BP2, POU5F1P5, SNRPEP9, OR4N3P, DNAJB1P1, OR2H5P, USP29, MIR1238, MIR1289-1, MIR4680, ALG9-IT1, TTC39DP, RPL31P58, GPC6-AS1, KARS1P3, FAM204CP, SNORD20, RPS29P20,
OR4N4, PRB4, GHSR, PRPS1L1, SNRPFP4, OR51B2, OR1N1, OR7E117P, SNORA14A, OR6K3, GET1P1, NPM1P19, DDX11L1, CCR8, DPPA2P4, OR2D3, KNOP1P1, CNGA2, DPRXP1, VN1R12P, OR2F2, FCF1P3, ITCH-IT1, RNA5SP399, FDPSP4,
IKBKGP1, LINC00322, BEND3P2, PHKA1-AS1, LINC02873, MIR548I1, LINC01344, OR51I2, CADM2-AS1, OTX2, OR5A1, ANKRD30BP3, DNM1P33, OR7E136P, SEPTIN7P8, COX6B1P4, PABPC1L2A, CSN1S1, RPL7L1P5, FBXL7-AS1, OR52H2P, ELK2BP, EIF2S2P5, TRAV25, DPPA2P3,
FGF6, POTEF, OR2B2, LBX1, OR51B6, NF1P2, LINC00491, OR7E130P, OR13C9, RTBDN, MAGED4, RPS15AP40, IGLV5-48, LCN1, OR2L8, VRTN, MTND1P14, PPIAP14, FABP5P1, RNVU1-15, SCGB1D4, MTND1P36, CACNA1C-AS4, OR4E2, SLC25A24P1,
OR2M1P, FAM86MP, DIRC1, GSTTP2, CYP2T3P, EEF2K, RPS3AP35, CUBNP3, LRIT1, MTND2P12, OR2L3, NLRP13, BHLHA9, OR6Q1, PRAC1, SHOX, SYNPR-AS1, PSG2, SBNO1, NR4A3, CSF3, HTR7, AGBL1, OR51B4, ACTN4P2,
NLRP5, CST4, ZP1, EIF4A1P1, DUSP29, FBXO45, ABHD17AP5, TMEM212, PARP1, WFDC11, USP37, MOCS1P1, OR4K2, SNORD12B, CEACAMP1, SNORA30, OR5V1, GRM7-AS2, MED15P5, HTT-AS, AMBN, CCDC126, LHX8, NSFP1, FEM1C,
SLAMF9, RPL21P65, OPRK1, LINC00466, SERPINA9, FCF1P7, SRM, CACNA1C-IT2, CYP2A13, LTN1, SNORA35, SAGE1, MOB4, SNORA57, OPRM1, NDUFA3P1, DUSP8P1, MAP3K20-AS1, LCTL, CEP85L, BPIFB2, HMGB1P9, IGHV1-58, ASPH, CDK5RAP2,
VCF1, CYCSP52, SNORD19B, RPL21P110, KCNT1, ANP32BP1, SNORD67, IFNA8, LINC00840, IFRD1, CDRT4, TUBB8P6, RPF2P1, HSP90AB2P, BRCA1, GNL3, RNVU1-19, SEZ6L, OR2M4, PPATP1, RPL21P39, OTUD4P1, ARL17A, DUSP10, POLR1E,
TRPV3, NPM1P46, ZNF284, HAR1B, IGLV2-34, RPL3P6, PDE6A, SNRPFP1, OR13C4, RPL13P4, CACNG2, IFNGR1, BCKDHA, STT3B, EPRS1, UBE2D3P3, LNPK, FRG2, SLC9B2, IPO8P1, IL17A, SLC18A3, HYCC1, MTND5P14, ABCB10,
RPL21P3, CBX3P3, MRGPRX4, NOP56P1, PRR27, SNORA62, AVEN, ZIM3, EEF1A1P3, ARL5B, BMAL1, FHIP2A, AADACL2, OR1L1, KRT8P8, KLHL34, NCBP1, PBRM1, RRP1B, ZDHHC20, SERINC3, RPS4XP11, BPIFC, UGGT1, RGPD1,
SNORD118, PDCD2L, ATOSA, KCNA2, SPAST, SNORA1, NAA15, LYAR, HK2, CCDC88A, KPNA1, EFCAB14-AS1, NEPNP, HGH1, PPP3CA, CFL1P6, CCSAP, DMP1, RPL35P5, HNRNPA1P8, CCPG1, NOMO3, MORC3, SCD, GABARAPL3,
GAN, FAM8A1, LINC00471, CKAP5, SEPTIN7P3, OR1Q1, PCM1, IGF1, FFAR3, PPP4R2, SNORA33, MPG, C9orf72, PPP1CC, PPIAP9, RPL32P33, OR52N5, MIR193A, SLC17A6, STH, TCP1P1, MRPL3P1, KRTAP26-1, KRTAP10-1, PGAM5P1,
SHISAL2B, TMEM247, THRAP3P1, RPL3P9, TMPOP1, GFRAL, MRPS10P2, RNU6-36P, CTAGE14P, RAC1P5, GSTP1P1, MIR4644, KRT18P35, ATG10-IT1, HMHB1, MRPL42P2, RPL17P26, OR2V2, SPANXN2, LCE6A, KRTAP24-1, KRTAP19-3, RPL31P20, NAP1L1P3, LALBA,
SNORA80A, TPST2P1, FABP5P6, PA2G4P2, MIR33B, OR8G3, TRDV2, ZFYVE9P1, PTGES3L-AARSD1, MIR628, MIR623, NRON, SSX1, RNY4P17, OR1F2P, OR4M2, H3C9P, GOLGA7B-DT, MIR3680-1, CYCSP29, RPL36AP26, CTNNA1P1, KRTAP13-2, SNORA71D, RNU6ATAC,
HMGN1P28, HMGB3P1, PPP1R1AP1, HLA-DPA3, NRBF2P3, RPL37AP8, RPL26P37, XRCC6P1, SNORD58B, SDHCP3, OR7E11P, OR52B4, RPL7AP8, OR1L6, OR13C3, LINC02877, MIR4441, ELOBP2, ELOBP4, RPS23P10, RNA5SP18, OR2J2, HMGN2P27, HMGN2P20, TLR8-AS1,
QRSL1P1, FAM204BP, OSTCP5, GSTO3P, LDHAP5, NPM1P33, RNA5SP237, HMGB1P20, CDC42P1, USP26, OR11H6, VCX2, OR6T1, MIR4761, MIR26A2, MRPS17P9, TUBA3GP, CYCSP2, TIMM9P1, RNA5SP152, RPS26P4, OR1N2, RPS5P3, CIBAR1P2, PIWIL3,
CSN3, ATP6V0E1P2, MIR3191, PIGFP2, SLC35A1, RNU2-5P, MIR571, MIR579, MIR548O, AFG3L2P1, RNA5SP394, KRT18P58, MIR643, MIR1224, GPR32, PPIAP26, BIN2P1, OR4D6, LRRC10, RCBTB2P1, TMPRSS11GP, OR56A4, MYF5, SNORD69, CDRT15P3,
FRMD8P1, KCND3-IT1, NIFKP3, OR51K1P, ACTBP9, TAS2R7, OR6X1, OSTCP6, POLD2P1, TIMCCP1, OR2M3, MRRFP1, HMGN2P31, MRPL9P1, DNM1P28, PAICSP3, THAP12P2, OR5AU1, SNX19P1, NKX2-2-AS1, AKR1D1P1, HSP90AA6P, FAM25G, OR4X2, USP17L1,
H2AZP4, RNF7P1, TLX3, TRAV35, CIB3, ARHGEF7-AS1, MYO5BP3, OR4D2, OTOL1, IL3, MIR548I2, MAGEB3, TULP3P1, PAICSP6, CDKN2A-AS1, TEX36, ZNF776, RN7SKP1, DKFZP547L112, OR51B3P, PRADC1P1, ZNF861P, OR6C2, GDF2, CTAGE16P,
SNX19P2, COPA, OR4K15, OR4F6, OR51A9P, UCMA, POPDC3, LGALS14, OR56A3, DUX4L8, TRBV11-1, MIR124-2HG, SHC1P1, STXBP5, EIF4A1P9, CCL1, OR2J1, RPS7P12, IGHV3-47, IBTK, PLCH1-AS1, CGB2, COPS3, PUS7L, PRDM13,
GAPDHP37, MINDY4B, FABP12, MAS1, PIGN, CROCCP1, RPL23AP3, NANOGP1, OR2L6P, NPVF, GPR148, POGLUT2P1, LINC00226, SRP72, H2AC16, SAMHD1, OR11H12, RSL24D1P2, OR5K3, AKR1B10P1, FOXB1, NCAM2, RPL7AP66, PIGCP2, ABHD17AP1,
DDX6, KLHL11, KLKP1, HNRNPA3P14, MRPS36P4, MDN1, LONP2, PRG4, CAMK1D, SNORA23, TTYH2, GEMIN5, ANKRD12, GRXCR1, SACS, OR2W5, SPATA31A6, HCN1, EDEM3, NSMAF, EIF3A, RNF20, XPOT, BSX, SEC63P1,
KCNQ5, HSPA8P3, CCT8, SRP68P1, TMEM209, OPRD1, SPANXN1, IGLVIVOR22-2, KRTAP29-1, DDX21, SLC19A4P, TNFAIP6, RHOT1P2, FGF21, RPL10P1, AWAT1, FANCE, SCAI, GPX6, CAMK2D, CENPP, RNF103, DIAPH2-AS1, NHLRC2, RBMXP2,
ZNF652P1, SETD7, DEFA6, ENTR1P1, KCND2, SEL1L, POLA1, HSP90AB3P, DIP2A-IT1, PSMA6, EXOC5P1, RPL35P3, CLCC1, ELMO1-AS1, STMN2, WDR44, TRBV24-1, SNORA81, TATDN2P1, CYRIA, VKORC1L1, DCTN4, GPR6, MOG, CYLD,
KCMF1, IL9RP4, OR2AK2, POLR2B, BARD1, LINC00520, RPSAP1, RRM1, PID1, OR10H3, CICP7, KDM6A, TPP2, CCDC47, H2AC15, CRKL, ADD2, HCFC2, RPSAP54, PRKDC, INTS8, ZBTB11, CASP3, GRPR, RIF1,
USP9X, MIR4712, HIPK1, XRN1, ZNF622, MRGPRG-AS1, EGR3, HMGN2P18, TPO, MTREX, NBPF14, C12orf71, TBC1D3P2, LINC00682, NOP58, USP15, PJA2, PBX3, TOR1AIP2, GLUL, SMCHD1, MIXL1, HTR3C, AGO4, RPS26P47,
GOLGA7B, NPTX2, MARS1, RGPD8, GOLGA8J, KDM7A, OR7G1, PRIM1, RNF125, RIOK1, MIR631, OR52B6, BMS1P4, CCDC18, TTC39C, KPNA3, SLC9A3P3, CTU2, KRT8P7, ELL2, FAM53C, CNTFR-AS1, MLIP-AS1, YY1P1, PGA4,
DUXAP7, ATRX, SMC3, VN1R28P, TSR1, RBL1, SYNE3, RICTOR, RPL21P4, YWHAZP5, NMD3, AIFM1P1, BRD7P3, NOP9, YME1L1, TAF1L, LINC00928, HSPA8P5, IPMK, RPS26P21, MPHOSPH10, SP4, SNORA70, CNST, ITCH,
VN1R110P, SPCS3, MAP2K1, ALDH1L2, GMPS, POLR1F, OR2J3, NAA25, EEF1A1P22, ASCC1, MCHR1, SRPRA, RB1CC1, FOXN2, CHRNA1, PCMT1, DCAF8L1, SMCO1, ZNF658B, MIR4687, RPS23P5, SNORD15A, SEC63, ME2, ZRANB1,
CEP350, MAP2K1P1, SNORA37, RPL31P2, TAS2R50, SEC24B, TUT7, RAB5CP1, MBOAT4, KRT18P20, MAST4-AS1, MAPRE2, LINC02909, RAB33B, MAK16, SMC1A, DDHD1, APPL1, LINC00667, RPL12P12, PHIP, PLA2G5, PRRT3-AS1, TMEM74, GRIA1,
RPL13AP7, LPP-AS1, VIRMA, LRRN3, HK2P1, CHRNA5, CLNS1A, PCGF6, MTND5P28, GART, TRIM43, CDC34, BPNT2, PLA2G7, TMEM181, GPR180, NRDC, RPL9P32, IER5, NLRP4, ZFX, CCT4, ARGFXP2, PSME4, ATP6V0A2,
MSH6, TMED10, TMED2, ARIH1, LINC00705, BPIFB3, HIGD1AP11, TXLNB, UBE2O, ZACN, H2AC4, AREG, GOLGA6B, TMEM100, ARCN1, INTS7, RXRG, CHRM4, RLF, FOS, SFRP5, SCARNA20, CT45A5, NUDT19P4, RNA5SP320,
MIR4269, CYCSP39, OR4F2P, RPSAP55, PHB1P3, EEF1A1P7, DEFB109B, NRBF2P4, OR7E55P, C1DP2, UNC93B8, RNU6-15P, TPM3P8, MIR181D, OR55B1P, FAM25EP, MRPS6P2, ALDOAP1, MIR5093, RPL7AP71, SUCLA2P3, RNA5SP289, RPL7P44, CSTF3-DT, RNA5SP464,
OR2W6P, GRPEL2P2, AHCYP7, RNU5E-1, TMSB4XP3, RN7SL5P, NPM1P21, MIR3620, PRAMEF1, SETP11, SNORA49, GNG13, ENTR1P2, ZBTB8OSP1, RCC2P4, RFPL3, RPL27P12, NAP1L4P3, MIR4477A, ATP5PBP7, FAM106DP, MIR608, TRAF6P1, HMGB1P26, GAPDHP45,
RNY4P6, SNORD117, HNRNPA1P55, ATG10-AS1, OR14L1, VTN, SRP68P3, SNORD116-8, SNORD116-2, RNY4P25, RPS15AP18, RPL21P17, EIF4BP9, EIF4E2P1, FXYD6P2, RPS17P5, SLC9A9-AS1, MIR661, SNORD116-13, OR51B8P, PPP1R2P10, MIR4786, RPS12P23, NIPA2P4, OR6J1,
MPTX1, ATP5PBP3, SNORD116-9, OR8D4, TRAV34, VTI1BP1, KRTAP19-8, HNRNPCL1, OR4D1, TREML5P, KRT8P19, POM121L8P, TMEM225, MAP1LC3P, IGHVII-44-2, MIR656, SNORA11B, FAM90A10, IGKV1OR10-1, LINC00616, RPL39P6, RPS17P13, RPL23AP77, GSC2, UBBP2,
KRT8P24, OR2M2, OR10C1, OR10G7, VN1R10P, TAS2R39, OR5AN1, HLA-DPA2, NPM1P8, DSCR4, OR4A47, HNRNPA1P39, OR4M1, SNORD3C, RNA5SP247, CLYBL-AS1, DUXA, RPL7P36, RAB42P1, PGAM1P10, TRBV10-1, OR6N1, DNM1P17, TRGVB, ALG1L5P,
OR5P4P, OR11H2, CXCR5, NEU2, UGT1A12P, SETP4, GNAI2P2, CLRN2, UBR5, CCDC141, LINC00681, OR10D4P, F8A3, OR4C6, OR2G2, MIR519A2, KRT75, NPM1P23, PCGF7P, IGKV3OR2-268, DYNLT3P1, GAPDHP54, RPS3AP39, OR5D13, TRBV6-9,
HNRNPH1P3, OR2M5, TRAPPC8, CLEC2A, ARGFX, CCNQP1, TMEM45A, CTBP2P5, PLCH1-AS2, OR5AC2, TRIM49B, PHB1P4, POM121L12, ST3GAL5, SRGAP3-AS1, HNRNPA1P30, PTDSS1, SEC61A2, TRBV7-1, LTV1, S100A7A, PCDH8P1, PROKR2, HMGB3P7, OR4D5,
SLC27A6, OR4B1, CGB5, RPL5P11, OR4K5, YTHDF3, USP16, OSBPL11, ZSWIM5P3, TRIM60, FYTTD1, OR52R1, BMP15, CALHM3, OR5H14, PLA2G2A, GNAT3, KNCN, RAB30, OR1A2, OR1D2, UBIAD1, TFRC, CBFA2T3, ABCB10P1,
EGFLAM-AS4, ASS1P7, CLEC19A, OR51S1, OR5L1, RBBP4P1, OR2T12, PGAM1P12, IFNA6, CHIAP2, EXOSC3P1, PRKAB2, TBPL2, KRT8P35, TPMTP1, OR51A10P, APOA4, OR52E8, PTENP1, RPS27P16, AHCTF1P1, OTOF, VSX1, LINC00102, PTMAP4,
PCDHGA10, ANP32BP3, RBBP4, OR4F15, ARGFXP1, PROKR1, OR4A16, TRBV29OR9-2, DKC1, PRAMEF2, H2BW1, IGHV3OR16-8, ZNF402P, SLC16A1P1, IGHV3-16, KAT6B, ZNF678, SNORA69, PPM1B, DSCC1, FOXJ2, OR4D9, HSP90AB1, PRSS29P, RASSF5,
HMGB1P10, HECA, HELZ, RPL34P6, OR2W1, OR56B4, TAS2R30, PPP3R1, CCN5, CNN2P6, CEACAM18, USP47, ABHD13, KIF19, CDC5L, OR10H5, NUCLEOLIN, POM121B, ANKRD34A, POLR3DP1, TTN, CSNK1G2-AS1, TIMM8BP2, GPX5, CALM2P3,
SLC1A3, NOLC1, NIFK, MYO1A, OR8H2, SLC25A5P7, CDKN1B, IL16, MMP16, UBR2, CEP170P1, MYCBP2-AS1, SNAP91, NFXL1, XPO4, FAM25HP, OR4C46, OR8U1, RNF168, RPS24P12, ASNSP1, DIMT1, HNRNPA1P3, ZXDB, RNGTT,
RAB3C, SRRM1P3, SPATA41, MIR2277, GAPDHP71, IGHV3-35, CARM1LP, INAFM2, MSGN1, MIR378H, KNOP1P4, ALG9, SNORA48, AKR7A2P1, CIDEA, RNA5SP219, OR14J1, OR10G8, ACKR3, C7orf33, NUCB2, LINC00327, PCMTD1, CHAF1A, STEAP1B,
RSBN1, DIS3, SCP2D1-AS1, PGLYRP3, GEMIN4, PHKG1, AKAP13, CLEC12B, HNRNPA1P35, RC3H1, USP1, SNORD62B, PAK1IP1, TBC1D15, ABCB11, RHOT1, KCNK17, DDX18P6, DIAPH2, RPS2P4, MARCHF3, MEP1B, HNRNPA3P11, RHOU, MEF2D,
TMPRSS9, UCHL5, CADM2, GMPSP1, USO1, TCP11L2, RINT1, CUBNP2, ETF1P2, SCFD2, ELK2AP, HERC2P10, CD160, BCAT1, YWHAZP2, TICAM2, MACO1, LSP1, SNORA13, SNORD83B, AMTN, PRPF19, TXNDC16, SLC7A11, HAUS6,
DMD, RPSAP8, MAN1A2, LNX1-AS1, LEMD3, MTMR6, LINC00842, USP7, PIK3CA, ABCA8, RANBP2, OR8D1, VRK2, KRT17P2, ELP2, RNU5B-2P, LRIF1, TRARG1, GPR139, JAZF1-AS1, MKRN4P, RNU6-30P, NUP155, POU4F1, PLEKHM3,
SSR1, FAR1, FBXO31, AHCTF1, TBX5-AS1, RPS4XP17, ALMS1-IT1, SEC24A, MFSD11, WDR7, IL37, ZBTB6, RPA1, LEP, OR4K17, ZBTB41, RSBN1L, GMFBP1, RNMT, OMG, ESF1, TRIM24, ADGRG2, NEK7, ACTG1P9,
MCPH1, SNORA18, GSK3B, GOLT1B, NUP188, ADIPOR2, PRDX3P1, KMT2C, GRIN3A, CES1P1, RO60, FOXP1, TESK2, CCDC69, H4C15, HIGD1AP18, ZCCHC2, GYG1, PCDHGB6, LILRA4, COG5, ATM, RIPPLY2, CUL1, CELF2,
CPOX, ZIC2, TM2D3, CDC27, OSBPL9P4, GNL2, USP17L2, RPL12P9, MBNL1, ATG12, CENPQ, IGFL2, NIM1K, SPATA31G1, GABPB1, LARS1, PAK2, TMOD1, ME1, SETP14, RRN3, ATP5MC1P6, EEPD1, UBR3, MAGEB6B,
FAM170B-AS1, NPM1P24, CBLN1, SDE2, SAP30, MKRN2, RAD21, ZBTB33, KPNB1, MARCHF7, BMX, TTC13, GTF2A1, NFATC2, MED6, WRN, SNORA17B, CCT7, AZIN1, PFN1P6, MFN1, ATG9A, DNAJB4, LY6G6C, ENAH,
SESN1, LINC00229, SEPTIN10P1, OR4D8P, HMCES, ACTBP7, C3orf49, LIG3, GPR75, MROH9, P2RX7, ATP11B, ZSCAN30, RGMB, PDCD4, PANX1, DPH5, UBR1, XKR7, UBE4B, RPS4XP14, PRPF38AP1, UAP1, NBAS, LINC00265-3P,
ZKSCAN8P2, EEF1A1P39, MIR331, RNA5SP245, RNA5SP52, H4C13, KRTAP19-5, HIGD1AP9, GYG1P1, SUB1P4, NPAP1P2, RPL13P2, MIR27A, GAPDHP25, SNX18P25, ATP1B3P1, HMGB3P6, RPL3P10, PTP4A1P3, MTCO3P2, PRORP, GAGE12I, RNA5SP492, MIR4677, NDUFA5P4,
ZFP64P1, ATP5MGP6, SNORA36B, NPM1P31, RNY4P4, MIR3138, SNORD36A, MIR320C1, RNU1-11P, MIR3178, CDH12P3, SNORD62A, SNORD116-17, ZNF705CP, HMGB3P21, DUXAP5, USP12PX, HINT1P1, TUBBP2, SNORD103B, TPT1P1, PPIAP21, ATP5MFP1, LTV1P1, PNMA8B,
OR2A12, ANP32BP2, RPL7P48, RNU6-82P, CELF2-AS2, MIR576, TRBV6-7, MTCO2P1, OR7E15P, ABCB10P4, MIR580, GYG1P3, PCMTD1P2, GPHB5, MIR3657, SLC25A5P3, DPPA5P1, RNA5SP242, RPL6P30, DDX10P2, RPL26P20, IGLV3-13, NFE2L3P1, MIR646, FKBP1AP2,
PRG3, SLC25A51P3, ULK4P1, KRTAP12-3, NOS2P2, CDRT8, NPM1P11, PSMD12P1, IGHV3-75, KRT8P1, HNRNPA1P31, USP17L14P, PTCD2P2, ARF4P4, HNRNPA3P13, RNU5F-4P, TERF1P3, OR5B1P, HHIPL2, MAPK6P4, OR5H3P, PPP6R2P1, OR10G9, TMA16P2, CEACAM20,
OR4F17, OR56A1, KRTAP13-1, SDHCP1, OR6K6, GHRH, PYDC2, OR13H1, OR5H2, MAGEA7P, OR11M1P, OR10P1, LIPT1P1, OR8I2, MTND5P16, RPL11P5, SAR1AP1, APOC2, ADAM6, TLK2P1, OR9Q2, TRBV7-7, SNX18P23, GOLGA8CP, HNRNPA1P43,
NXPE3, EFCAB3, OR7E122P, CCND2, TRBV5-7, RPL31P60, TAS2R16, BTBD7P1, OR5M4P, C15orf32, MAGEB16, ATP2A2, SEPTIN7P6, SAMD8, KIF4CP, RPS3AP30, ZBTB43, FAM74A4, PRMT3, DCUN1D1, RPS4XP9, OR9I1, STYX, OR8H3, PHF20L1,
POTEA, OR51C1, GAPDHP69, HERC1, OR7E96P, SLC9A6, OR10J3, IFITM9P, SAMTOR, OR7D4, CLDN25, GTPBP4, ZNF143, GAP43, STATH, OR6C70, H2BP2, TMEM131L, BMS1P3, PPP3CB, VIT, JMJD6, SMR3B, AATF, CXADRP3,
TRBV1, OR1M1, NIFKP1, IQGAP1, ZNF106, RNASEH2B, OR7E103P, CSH1, STRN3, TCEA1P2, OR6C3, SMARCA5, NUP153, TRIM48, NKX2-4, MEMO1, CUL2, ATP5F1BP1, NAMPTP1, JAZF1, CCDC197, ZPR1P1, SLC25A5P8, CHRFAM7A, ARL6IP5,
DNM1P32, OR5M10, PODN, SOX5P1, WDR89, OR5AR1, NFIX, EIF2B3, NAMPT, RBPJ, NAF1, FABP7, TRIM49D1, MIR1272, TMC2, PSMA1, ACTN3, VN2R11P, EIF2S1, SMARCA5-AS1, POMK, RNFT1, RPS6KA3, OR1A1, BIRC6,
OPN1MW2, FAM181A-AS1, SH3PXD2A, RPAP3, EBLN2, DNTTIP2, PCNT, OR5T2, WDR82, OR2U1P, PTBP1P, MED6P1, NOP14, SMG8, HECTD1, LRCH3, HERC3, PSAPL1, RBSN, RPS26P6, TIMP4, OSTM1-AS1, ERAP1, HAUS6P1, NT5C3AP1,
CEBPZ, SMR3A, GIP, FBXO11, ACKR1, OR8B8, PAPOLB, INTS13, OTUD4, CDO1, SEC24D, SNORA71B, OR1J1, TRIM36-IT1, CARS1-AS1, ALDH7A1P2, MAP3K2, COG3, NAT10, RPL12P41, CWC27, TMF1, CD99, OR8H1, SLC9B1P2,
NPIPA7, RHOXF2, LINC01840, SIRT1, FBXL8, RMND5A, TENT5A, HMGB3P31, RPL31P52, RNF216, SMIM14, PHF20, GJA1P1, TBK1, RPS15AP16, ZNF24, SEPTIN14P20, SNORD127, RPS20P31, UBR7, LILRP1, RAD23A, ERN1, MRGPRG, SMYD4,
OR5AK2, PCNX1, CDH23, EREG, GPR150, C2orf69, TTC27, MIR3652, RAB3GAP1, TAF7, SIK1, RD3L, KRT18P8, SMC5, PRAMEF10, SUMO2P8, SNORA2B, PPP2R5E, TIAM2, PNPT1, RAB3GAP2, CSE1L, LRIG1, TNRC6B, BHLHE23,
CCDC144BP, GIT2, EIF2AK3, SLU7, SALL1P1, DTNA, AP3S1, CACNA1C-IT1, HAUS1P2, RAD23BP1, TIPARP, OR8J1, RNF139, FOXR2, PCDHGB2, SOX14, PGDP1, SPMIP7, SKIC3, RPL21P134, RPL3P7, FBXO38, PDS5A, SHOC2, OR5K4,
SLC35G1, MTUS2-AS2, SASS6, SIGLECL1, HAT1, MAP6D1, ERCC4, OR14C36, POLE, LPIN1, SERPINF1, EXOSC5, NUP107, NCK1, LINC00160, TNKS, CCDC15, ENOX2, NPM1P49, NR2C2, MAP7D1, ERLEC1, PDGFRL, REL, KRTAP15-1,
PSMB2, TRAV14DV4, TAF1, STK38L, KCND3, OR4Q3, NUS1, CUL3, MYCBP2, SCFD1, PLAA, LHFPL2, PRKACA, B3GALNT2, IL21, KLHL24, ETF1P1, IDE, RALGAPA1P1, CCNB1IP1P1, RBL2, KIAA0586, DDX18P1, TATDN2P2, EXOC4,
FOXN3, RPS6P21, SPCS2P4, SNORD32A, HSPA13, DEK, TLK2, NFIC, MOBP, BCLAF1, TTN-AS1, TAS2R43, BRF2, TAS2R63P, KARS1, ASF1A, ERP44, SIGLEC18P, TXNL1, CNNM3, ALG1L7P, SLC2A14, SEC23A, DIP2B, NUB1,
ADAM19, FABP5, ARFGAP2, OBI1-AS1, FLJ45079, PSMC2, ATF7IP, GPR79P, WDR36, CMSS1, SLC4A5, RBBP7, BRWD1, MLC1, H3P16, CYP51A1P2, GAPDHP51, RFX7, NUS1P1, CD47, OR4D10, SPATS1, KRTAP10-13P, BLTP3B, FBXO42,
CACUL1, G2E3, OR5AS1, MYPN, KAT2B, PRB2, NINJ2, MIR590, VDAC1P4, SLC8A3, SIAH2-AS1, TNK2, CUTC, ADAM23, ARHGEF9-IT1, RGPD2, NUP98, UTP11, UBE2D1, SNORA27, OR11A1, TANK, SUN2, CDKN2B-AS1, CKAP4,
CEP63, PPP1R2P6, MRGPRX2, RANBP9, VN1R67P, INTS2, ZNF213, PSMD3, BTF3P12, CEP97, SNX18P8, NR3C1, PTP4A2, SULT1B1, OPA1-AS1, MCTP1, B3GNT6, TOR1AIP1, TUBBP1, FBXO30, PUS7, PABPC4, H2BC11, DSCAM-AS1, AKAP9,
H2BC17, TCEA1, TOPBP1, SCLT1, VPS26B, NT5DC3, SARS1, NUP133, RBBP4P2, RNPS1P1, TPRG1-AS2, PLB1, ZNF850, POLR3B, CEP44, LRRC47, HSPA8P8, DDIT4, ZPR1, ZNF331, NEUROG2, GFOD1, ATP6V1G1P4, TTBK2, ABCA9,
OR8B2
